Compound: PD082877
Species: Homo sapiens
Database: Probes & Drugs

Targets (4):
- CYP3A4 (cytochrome P450 family 3 subfamily A member 4): biochemical pActivity 4.58
- KDR (kinase insert domain receptor): biochemical pActivity 7.85
- CYP2C9 (cytochrome P450 family 2 subfamily C member 9): biochemical pActivity 4.68
- CYP2C19 (cytochrome P450 family 2 subfamily C member 19): biochemical pActivity 4.64
